GO term: DNA translocase activity
Species: Sus scrofa
Database: Gene Ontology annotations
Description: Generation of movement along a single- or double-stranded DNA molecule, driven by ATP hydrolysis.
Identifier: GO:0015616
Parent terms: is a ATP-dependent activity, acting on DNA
Aspect: molecular function
Evidence codes: IBA biological aspect of ancestor; IEA electronic annotation

Genes annotated directly (5):
- HLTF (helicase like transcription factor): enables, IEA
- ERCC6L (ERCC excision repair 6 like, spindle assembly checkpoint helicase): enables, IBA; IEA
- RAD54L (RAD54 like): enables, IBA
- RAD54B (RAD54 homolog B): enables, IBA; IEA
- FBH1 (F-box DNA helicase 1): enables, IEA
